Organism: Mus musculus
Source: MSigDB 2026.2.Mm, Mammalian Phenotype Ontology

Members (148):
Fbln5, Mir1a-1, Cluh, Polg, Rxra, Zswim8, Adam19, Scn5a, Atp2a2, Lrrc10, Adra2b, Npr1, Ltbp4, Fes, Arhgap40, Plce1, Pdlim5, Ywhae, Aifm1, Pax3, Chd7, Kcnj8, Pnpla2, Alpk3, Edn1,
Lamp2, Nkx2-5, Col1a2, Sod2, Hey2, Ntrk3, Snx25, Wdfy3, Ppp1r14d, Ngf, Adipoq, Igf2r, Gja1, Lmna, Mapkap1, Ttn, Fbxw5, Hmox1, Fkbp1a, Slc6a6, Lemd2, Tnnt2, Abcc9, Efcab14, Myh6,
Speg, Fnip1, Des, Ptpn11, Hbegf, Pcdhgc3, Hoxb4, Mmp2, Tgfb2, Gt(ROSA)26Sor, Mybpc3, Ncf1, Myl7, Agtr2, Cap2, Ywhaq, Pex1, Mospd3, Hycc1, Ace2, Ssr1, Baz1b, Ncam2, Mef2a, Foxm1,
Rb1cc1, Lama4, Gab1, Grem2, Rbm39, Ckmt2, Tatdn1, Ppp1r13l, Zmpste24, Ntf3, Tbx20, Csrp3, Eddm3b, Hoxa3, Zdhhc2, Gas2l3, Mlip, Pdlim3, Nol3, Chga, Synm, Acot12, Rbm20, Mir22, Sgcd,
Hnrnpa1, Pikfyve, Zfp280d, D830005E20Rik, Pdgfb, Gaa, Nexn, Slco2a1, Opa3, Vcan, Nos3, Nrg1, Mrtfa, Lmod2, Nprl3, Fbn1, Hells, Hand2, Ptger4, Ldb3, Myl2, Cav3, Timp3, Adgrg6, Esr2,
Slc4a1, Phc1, Dsg2, Trex1, Myoz2, Crk, Ighmbp2, Ackr3, Tnni3k, Fgf16, Fgf9, Dusp7, Pdgfrb, 3425401B19Rik, Myh11, Klf15, Sulf1, Bcl6, Pdcd1, Hrc, Il6, Cav1, Bag5

Gene list: MP_DILATED_HEART_VENTRICLE
the luminal space of one or both of the lower chambers of the heart is increased in volume or area, usually with an increase in contained fluid
Exact source: MP:0008022
